Wnt receptor catabolic process
Macaca mulatta, Gene Ontology annotations

The chemical reactions and pathways resulting in the breakdown of a Wnt receptor. Internalized Wnt receptors can be recycled to the plasma membrane or sorted to lysosomes for protein degradation.

Identifier: GO:0038018
Synonyms: negative regulation of Wnt receptor signaling pathway by Wnt receptor degradation; Wnt receptor breakdown; Wnt receptor catabolism
Parent terms: is a receptor catabolic process; part of negative regulation of Wnt signaling pathway
Aspect: biological process
Evidence codes: IBA biological aspect of ancestor; IEA electronic annotation

Genes annotated directly (2):
- RNF43 (ring finger protein 43): involved in, IBA; IEA
- ZNRF3 (zinc and ring finger 3): involved in, IEA; IBA
